Relations of Homo sapiens TEX264 in MSigDB transcription factor motif sets, through Pathway Commons

TEX264 has its expression controlled by AHR; NRF1; POU2F1; SP1.